Organism: Danio rerio
Source: FishEnrichr library GO Biological Process GeneRIF Predicted zscore
Set type: genes predicted for the term from their co-expression with genes already linked to it

Genes (93):
- actn2b (actinin, alpha 2b)
- adgra2 (adhesion G protein-coupled receptor A2)
- ahr2 (aryl hydrocarbon receptor 2)
- aqp8a.1 (aquaporin 8a, tandem duplicate 1)
- bmp10 (bone morphogenetic protein 10)
- cav1 (caveolin 1)
- cdh2 (cadherin 2, type 1, N-cadherin (neuronal))
- cdh5 (cadherin 5)
- csf3a (colony stimulating factor 3 (granulocyte) a)
- csrnp1a (cysteine and serine rich nuclear protein 1a)
- dtnba (dystrobrevin, beta a)
- dusp6 (dual specificity phosphatase 6)
- dysf (dysferlin, limb girdle muscular dystrophy 2B (autosomal recessive))
- ednraa (endothelin receptor type Aa)
- egfl7 (EGF like domain multiple 7)
- eng (endoglin)
- etsrp (ETS1-related protein)
- fbn3 (fibrillin 3)
- flt1 (fms related receptor tyrosine kinase 1)
- fosl2 (FOS like 2, AP-1 transcription factor subunit)
- foxc1b (forkhead box C1b)
- foxo4 (forkhead box O4)
- gas6 (growth arrest specific 6)
- gata4 (GATA binding protein 4)
- gata5 (GATA binding protein 5)
- ghrb (growth hormone receptor b)
- gna12a (G protein subunit alpha 12a)
- heg1 (heart development protein with EGF like domains 1)
- hspb11 (heat shock protein, alpha-crystallin-related, b11)
- hspb7 (heat shock protein family B (small) member 7)
- igf2b (insulin like growth factor 2b)
- il4r.1 (interleukin 4 receptor, tandem duplicate 1)
- il6st (interleukin 6 cytokine family signal transduce)
- inppl1a (inositol polyphosphate phosphatase like 1a)
- itgb1a (integrin subunit beta 1a)
- jam3b (junctional adhesion molecule 3b)
- jdp2b (Jun dimerization protein 2b)
- kank3 (KN motif and ankyrin repeat domains 3)
- kcnh6a (potassium voltage-gated channel subfamily H member 6a)
- kdr (kinase insert domain receptor (a type III receptor tyrosine kinase))
- kdrl (kinase insert domain receptor like)
- klf6a (KLF transcription factor 6a)
- ldb3a (LIM domain binding 3a)
- lrp5 (low density lipoprotein receptor-related protein 5)
- lrrc39 (leucine rich repeat containing 39)
- ltbp3 (latent transforming growth factor beta binding protein 3)
- macf1a (microtubule actin crosslinking factor 1a)
- mafba (MAF bZIP transcription factor Ba)
- mcamb (melanoma cell adhesion molecule b)
- mef2ca (myocyte enhancer factor 2ca)
- meis1b (Meis homeobox 1 b)
- mical2a (microtubule associated monooxygenase, calponin and LIM domain containing 2a)
- mical2b (microtubule associated monooxygenase, calponin and LIM domain containing 2b)
- msna (moesin a)
- msrb3 (methionine sulfoxide reductase B3)
- myh10 (myosin, heavy chain 10, non-muscle)
- myo18ab (myosin XVIIIA b)
- myo1cb (myosin Ic, paralog b)
- myo1ea (myosin IEa)
- notch1b (notch receptor 1b)
- nppa (natriuretic peptide A)
- nppb (natriuretic peptide B)
- p4ha2 (procollagen-proline, 2-oxoglutarate 4-dioxygenase (proline 4-hydroxylase), alpha polypeptide 2)
- popdc1 (popeye domain cAMP effector 1)
- popdc2 (popeye domain cAMP effector 2)
- ppp2r3a (protein phosphatase 2, regulatory subunit B'', alpha)
- qkia (QKI, KH domain containing, RNA binding a)
- rap1b (RAP1B, member of RAS oncogene family)
- rhoua (ras homolog family member Ua)
- rnf207b (ring finger protein 207b)
- robo4 (roundabout, axon guidance receptor, homolog 4 (Drosophila))
- rock2a (rho-associated, coiled-coil containing protein kinase 2a)
- sdc4 (syndecan 4)
- slc7a7 (solute carrier family 7 member 7)
- slit3 (slit homolog 3 (Drosophila))
- spry4 (sprouty homolog 4 (Drosophila))
- srgap2 (SLIT-ROBO Rho GTPase activating protein 2)
- tbx20 (T-box transcription factor 20)
- tbx5a (T-box transcription factor 5a)
- tcf21 (transcription factor 21)
- tgfb2 (transforming growth factor, beta 2)
- tgfb3 (transforming growth factor, beta 3)
- tie1 (tyrosine kinase with immunoglobulin-like and EGF-like domains 1)
- tmem88a (transmembrane protein 88 a)
- tnfrsf1a (tumor necrosis factor receptor superfamily, member 1a)
- tnnt2a (troponin T type 2a (cardiac))
- tpm4a (tropomyosin 4a)
- trpv4 (transient receptor potential cation channel, subfamily V, member 4)
- tspan36 (tetraspanin 36)
- vclb (vinculin b)
- vegfaa (vascular endothelial growth factor Aa)
- vgll4b (vestigial-like family member 4b)
- zeb1b (zinc finger E-box binding homeobox 1b)

Gene set: cardiac ventricle morphogenesis (GO:0003208)
